Organism: Macaca mulatta
Source: Gene Ontology annotations
Aspect: biological process
Evidence codes: IEA electronic annotation; ISS sequence or structural similarity

Genes annotated directly (2):
- MYC (MYC proto-oncogene, bHLH transcription factor): involved in, ISS
- PPIA (peptidylprolyl isomerase A): involved in, IEA; ISS

Genes annotated directly: involved in, IEA (4):
- FOXM1 (forkhead box M1)
- IGBP1 (immunoglobulin binding protein 1)
- FOXO1 (forkhead box O1)
- QARS1 (glutaminyl-tRNA synthetase 1)

GO term: negative regulation of stress-activated MAPK cascade
Any process that stops, prevents, or reduces the frequency, rate or extent of signal transduction mediated by the stress-activated MAPK cascade.
Identifier: GO:0032873
Synonyms: down regulation of stress-activated MAPK cascade; down-regulation of stress-activated MAPK cascade; downregulation of stress-activated MAPK cascade; negative regulation of p38 MAPK signaling; negative regulation of p38 MAPK signalling; negative regulation of stress-activated MAPK signaling pathway
Parent terms: is a regulation of stress-activated MAPK cascade; is a negative regulation of MAPK cascade; is a negative regulation of stress-activated protein kinase signaling cascade
Regulates: negatively regulates stress-activated MAPK cascade
